Apnea+hypopnea
Homo sapiens, DisGeNET, all sources

UMLS: C4739246
Class: Disease or Syndrome

Score below 0.1, mostly text-mined (17):
- PSG5 (pregnancy specific beta-1-glycoprotein 5)
- CHI3L1 (chitinase 3 like 1)
- ERCC8 (ERCC excision repair 8, CSA ubiquitin ligase complex subunit)
- CRP (C-reactive protein)
- CSH1 (chorionic somatomammotropin hormone 1)
- CSH2 (chorionic somatomammotropin hormone 2)
- LPAR1 (lysophosphatidic acid receptor 1)
- EDN1 (endothelin 1)
- HSPA9 (heat shock protein family A (Hsp70) member 9)
- IL6 (interleukin 6)
- PLEK (pleckstrin)
- SLC6A4 (solute carrier family 6 member 4)
- TAC1 (tachykinin precursor 1)
- TNF (tumor necrosis factor)
- ARHGEF2 (Rho/Rac guanine nucleotide exchange factor 2)
- HPSE (heparanase)
- CPAP (centrosome assembly and centriole elongation protein)
